GO term: response to wounding
Species: Caenorhabditis elegans
Database: Gene Ontology annotations
Description: Any process that results in a change in state or activity of a cell or an organism (in terms of movement, secretion, enzyme production, gene expression, etc.) as a result of a stimulus indicating damage to the organism.
Identifier: GO:0009611
Synonyms: physiological response to wounding
Parent terms: is a response to stress
Child terms with annotated genes: wound healing (6); response to axon injury (14)
Aspect: biological process
Evidence codes: IMP mutant phenotype

Genes annotated directly (5):
- dcar-1 (G-protein coupled receptors family 1 profile domain-containing protein): involved in, IMP (occurs in hypodermis) PMID:25086774
- nipi-4 (Protein nipi-4): involved in, IMP (has input nlp-29) PMID:22470487
- pkc-3 (Protein kinase C-like 3): involved in, IMP PMID:19380113
- sta-2 (Signal transducer and activator of transcription b): involved in, IMP (has input nlp-29) PMID:22470487
- tpa-1 (Protein kinase C-like 1): involved in, IMP PMID:19380113

Further genes annotated to more specific terms (20):
- atg-18 (Autophagy-related protein 18)
- cebp-1 (CCAAT/enhancer-binding protein homolog 1)
- ced-10 (Ras-related protein ced-10)
- dlk-1 (Mitogen-activated protein kinase kinase kinase dlk-1)
- efa-6 (Exchange factor for Arf-6)
- fer-1 (C2 domain-containing protein;Sperm vesicle fusion protein fer-1)
- fkh-9 (Forkhead transcription factor fkh-9)
- hif-1 (Hypoxia-inducible factor 1;PAS domain-containing protein)
- lgg-1 (Protein lgg-1)
- lgg-2 (Protein lgg;Protein lgg-2)
- lgg-3 (Ubiquitin-like protein atg-12)
- mig-10 (Abnormal cell migration protein 10)
- mkk-4 (MAP kinase kinase mkk-4)
- mlk-1 (Mitogen-activated protein kinase kinase kinase mlk-1)
- pmk-3 (Mitogen-activated protein kinase pmk-3;mitogen-activated protein kinase)
- rhgf-1 (Guanine nucleotide exchange factor)
- svh-1 (Serine protease svh-1)
- svh-2 (Tyrosine-protein kinase receptor svh-2)
- tir-1 (ADP-ribosyl cyclase/cyclic ADP-ribose hydrolase;NAD(+) hydrolase tir-1;Sterile alpha and TIR motif-containing protein 1)
- vab-10 (Calponin-homology (CH) domain-containing protein;GAR domain-containing protein;Microtubule-actin cross-linking factor 1;Nesprin-1;Spectrin beta chain)
